# Human herpesvirus 3 strain Dumas envelope glycoprotein gI

Organism: Homo sapiens
Source: Enrichr library Virus-Host PPI P-HIPSTer 2020
Set type: human proteins that interact, or are predicted to interact, with a virus or viral protein
Resource: http://phipster.org/

Genes (9):
- NECTIN1 (nectin cell adhesion molecule 1)
- NECTIN3 (nectin cell adhesion molecule 3)
- SFN (stratifin)
- YWHAB (tyrosine 3-monooxygenase/tryptophan 5-monooxygenase activation protein beta)
- YWHAE (tyrosine 3-monooxygenase/tryptophan 5-monooxygenase activation protein epsilon)
- YWHAG (tyrosine 3-monooxygenase/tryptophan 5-monooxygenase activation protein gamma)
- YWHAH (tyrosine 3-monooxygenase/tryptophan 5-monooxygenase activation protein eta)
- YWHAQ (tyrosine 3-monooxygenase/tryptophan 5-monooxygenase activation protein theta)
- YWHAZ (tyrosine 3-monooxygenase/tryptophan 5-monooxygenase activation protein zeta)
